# tcn2

Organism: Homo sapiens
Source: Harmonizome dataset GeneRIF Biological Term Annotations
Set type: biological term
Association: gene-biological term associations from literature-supported statements describing functions of genes
Measurement: association by literature curation

transcobalamin II. This gene encodes a member of the vitamin B12-binding protein family. This family of proteins, alternatively referred to as R binders, is expressed in various tissues and secretions. This plasma protein binds cobalamin and mediates the transport of cobalamin into cells. This protein and other mammalian cobalamin-binding proteins, such as transcobalamin I and gastric intrisic factor, may have evolved by duplication of a common ancestral gene. Alternative splicing results in multiple transcript variants.[provided by RefSeq, May 2010] (NCBI Entrez Gene Database, 6948)

Genes (4):
- MTHFR (methylenetetrahydrofolate reductase)
- MLH1 (mutL homolog 1)
- TCN2 (transcobalamin 2)
- CD320 (CD320 molecule)
